microRNA set: RP11-274B21.2
Species: Homo sapiens
Database: miEAA, NPInter precursor

microRNAs (1):
hsa-mir-6838
